Organism: Schizosaccharomyces pombe
Source: PomBase single-locus phenotype annotations

Genes whose perturbation gives this phenotype (1):
- mcm2 (MCM DNA helicase complex subunit Mcm2): mcm2-1 (amino_acid_mutation, Not assayed or wild type, Chromatin immunoprecipitation experiment) PMID:38285941

Phenotype: abolished histone H4 binding
A molecular function phenotype in which occurrence of histone H4 binding by a gene product (usually a protein) in a mutant does not occur. The affected gene product may be encoded by the mutated gene, or by a different gene.
Identifier: FYPO:0008187
Parent terms: is a abnormal histone binding
